GO term: telomere maintenance in response to DNA damage
Species: Sus scrofa
Database: Gene Ontology annotations
Description: Any process that occur in response to the presence of critically short or damaged telomeres.
Identifier: GO:0043247
Synonyms: DNA damage response, telomere maintenance
Parent terms: is a telomere maintenance; is a DNA damage response
Child terms with annotated genes: protection from non-homologous end joining at telomere (4); telomere maintenance via base-excision repair (1)
Aspect: biological process
Evidence codes: IBA biological aspect of ancestor; IEA electronic annotation

Genes annotated directly (3):
- CDK2 (cyclin dependent kinase 2): involved in, IBA; IEA
- RIF1 (replication timing regulatory factor 1): involved in, IEA
- RTEL1 (regulator of telomere elongation helicase 1): involved in, IEA

Further genes annotated to more specific terms (5):
- TERF2 (telomeric repeat binding factor 2)
- TERF2IP (TERF2 interacting protein)
- ACD (ACD shelterin complex subunit and telomerase recruitment factor)
- DCLRE1B (DNA cross-link repair 1B)
- APEX1 (apurinic/apyrimidinic endodeoxyribonuclease 1)
